Organism: Homo sapiens
Source: miEAA, miRBase Seed family mature

microRNAs (1):
- hsa-miR-6847-5p

microRNA set: CAGAGGA
